Gene set: threonine-type peptidase activity
Species: Homo sapiens
Database: Harmonizome dataset GO Molecular Function Annotations
Description: Catalysis of the hydrolysis of peptide bonds in a polypeptide chain by a mechanism in which the hydroxyl group of a threonine residue at the active center acts as a nucleophile. (Gene Ontology, GO_0070003)
Link: http://amigo.geneontology.org/amigo/term/GO:0070003
Set type: molecular function
Association: gene-molecular function associations from curated gene annotations
Measurement: association by literature curation

Genes (21):
- PSMB10 (proteasome 20S subunit beta 10)
- PSMB7 (proteasome 20S subunit beta 7)
- PSMB8 (proteasome 20S subunit beta 8)
- TASP1 (taspase 1)
- PRSS50 (serine protease 50)
- PSMB9 (proteasome 20S subunit beta 9)
- PSMA3 (proteasome 20S subunit alpha 3)
- PSMB5 (proteasome 20S subunit beta 5)
- PSMA5 (proteasome 20S subunit alpha 5)
- PSMA7 (proteasome 20S subunit alpha 7)
- PSMB3 (proteasome 20S subunit beta 3)
- PSMA4 (proteasome 20S subunit alpha 4)
- PSMA6 (proteasome 20S subunit alpha 6)
- PSMA1 (proteasome 20S subunit alpha 1)
- PSMA2 (proteasome 20S subunit alpha 2)
- PSMB6 (proteasome 20S subunit beta 6)
- PSMB11 (proteasome subunit beta 11)
- PSMA8 (proteasome 20S subunit alpha 8)
- PSMB1 (proteasome 20S subunit beta 1)
- PSMB2 (proteasome 20S subunit beta 2)
- PSMB4 (proteasome 20S subunit beta 4)
